TRKA
Homo sapiens, Harmonizome dataset Kinase Library Tyrosine Kinome Atlas

Set type: kinase
Association: substrate-kinase associations from high-thorughput and low-thoroughput phosphoproteomics data
Measurement: protein expression by mass spectrometry

Genes (100):
SLC12A5, ALOX5, TRPC6, LRBA, SEC14L3, SEC14L2, ARHGAP30, N4BP3, DYNC1LI2, VSTM4, MND1, THEMIS2, SHROOM1, ARHGEF40, SLC39A10, GAB3, F5, NMT1, SH2D1B, RCN2, PWP2, LST1, KCTD12, PSMB4, CNOT9,
TLK1, EIF3I, ROS1, MYL12B, STING1, PTPN7, LSM14B, ARHGAP5, PDCD5, SH2D3C, ABCC2, RABL6, PDS5B, DDX46, LURAP1L, TRPV2, FAM107B, PPP2R5E, IRS4, TRIOBP, SPART, CKS1B, PTPRA, GTF2F2, ZNF598,
DENND1A, TANK, UNC13D, PRUNE2, MX2, ZCCHC3, DYNC1LI1, TLK2, VWA5A, GTF2E1, ZNF639, CD300LB, HYAL2, ARHGEF16, KRT9, PM20D2, MUC16, STYK1, PTPRE, GAPT, IRS1, KTN1, BLNK, C1orf210, KCNN1,
EIF1B, EIF1, GNL1, DNAJC5, IPO8, ESYT2, PELP1, NAALADL2, GPATCH11, IFITM2, RASGRP4, CEP43, ARRDC3, SYNCRIP, CBFB, HNRNPH2, KCNJ2, DNAJC2, THRB, EXPH5, JAM3, KCNJ4, CMKLR1, LANCL1, PDCD1
